kinase binding (GO:0019900)
Saccharomyces cerevisiae, YeastEnrichr library GO Molecular Function 2018

Set type: genes annotated to a Gene Ontology molecular function

Genes (28):
ATG11, ATG13, CDC42, CKS1, CLB1, CLB2, CLB3, CLB4, CLB5, CLB6, CLN1, CLN2, CLN3, DBF4, GAL83, GSY1, GSY2, MCD1, MSH2, NUD1, RHO1, RHO2, RHO3, RHO4, RHO5,
SIP2, SMC3, STE4
